Organism: Homo sapiens
Source: miEAA, miRBase Seed family mature

microRNAs (1):
- hsa-miR-3659

microRNA set: GAGUGUU
